proteasome core complex
Candida albicans SC5314, Gene Ontology annotations

A multisubunit barrel shaped endoprotease complex, which is the core of the proteasome complex.

Identifier: GO:0005839
Synonyms: macropain
Parent terms: is a intracellular protein-containing complex; is a catalytic complex; part of proteasome complex
Child terms with annotated genes: proteasome core complex, alpha-subunit complex (7); proteasome core complex, beta-subunit complex (5)
Aspect: cellular component
Evidence codes: IBA biological aspect of ancestor; IDA direct assay; IEA electronic annotation

Genes annotated directly (5):
- PRE9 (proteasome core particle subunit alpha 3): part of, IDA PMID:10700377
- PUP2 (proteasome core particle subunit alpha 5): part of, IDA PMID:10700377
- PRE10 (proteasome core particle subunit alpha 7): part of, IDA PMID:10700377
- PRE5 (proteasome core particle subunit alpha 6): part of, IDA PMID:10700377
- PRE7: part of, IEA; IBA

Genes annotated directly: part of, IEA (9):
PRE3, PRE4, PUP1, PRE2, PRE8, PRE6, SCL1, PUP3, PRE1
